Organism: Homo sapiens
Source: Harmonizome dataset DGIdb Drug Targets 2026
Set type: drug
Association: protein-drug associations by data aggregation and curation
Measurement: association by data aggregation

Genes (37):
- ATP8B3 (ATPase phospholipid transporting 8B3)
- PIEZO2 (piezo type mechanosensitive ion channel component 2)
- ENO2 (enolase 2)
- UGT1A9 (UDP glucuronosyltransferase family 1 member A9)
- PIEZO1 (piezo type mechanosensitive ion channel component 1 (Er blood group))
- RYR1 (ryanodine receptor 1)
- KCNE2 (potassium voltage-gated channel subfamily E regulatory subunit 2)
- NOS2 (nitric oxide synthase 2)
- KCNE1 (potassium voltage-gated channel subfamily E regulatory subunit 1)
- APP (amyloid beta precursor protein)
- TRPV4 (transient receptor potential cation channel subfamily V member 4)
- GABRB3 (gamma-aminobutyric acid type A receptor subunit beta3)
- GABRB2 (gamma-aminobutyric acid type A receptor subunit beta2)
- TRPV1 (transient receptor potential cation channel subfamily V member 1)
- NOS1 (nitric oxide synthase 1)
- SCN2A (sodium voltage-gated channel alpha subunit 2)
- SCN4A (sodium voltage-gated channel alpha subunit 4)
- FAAH (fatty acid amide hydrolase)
- GABRA2 (gamma-aminobutyric acid type A receptor subunit alpha2)
- GABRA1 (gamma-aminobutyric acid type A receptor subunit alpha1)
- SCN9A (sodium voltage-gated channel alpha subunit 9)
- GABRQ (gamma-aminobutyric acid type A receptor subunit theta)
- GABRG1 (gamma-aminobutyric acid type A receptor subunit gamma1)
- GABRE (gamma-aminobutyric acid type A receptor subunit epsilon)
- GABRD (gamma-aminobutyric acid type A receptor subunit delta)
- GABRB1 (gamma-aminobutyric acid type A receptor subunit beta1)
- GABRG2 (gamma-aminobutyric acid type A receptor subunit gamma2)
- GABRP (gamma-aminobutyric acid type A receptor subunit pi)
- GABRG3 (gamma-aminobutyric acid type A receptor subunit gamma3)
- GABRA4 (gamma-aminobutyric acid type A receptor subunit alpha4)
- GABRA6 (gamma-aminobutyric acid type A receptor subunit alpha6)
- HTR2A (5-hydroxytryptamine receptor 2A)
- DRD2 (dopamine receptor D2)
- GABRA3 (gamma-aminobutyric acid type A receptor subunit alpha3)
- GABRA5 (gamma-aminobutyric acid type A receptor subunit alpha5)
- KCNH2 (potassium voltage-gated channel subfamily H member 2)
- CYP2C9 (cytochrome P450 family 2 subfamily C member 9)

Gene set: PROPOFOL
A phenol resulting from the formal substitution of the hydrogen at the 2 position of 1,3-diisopropylbenzene by a hydroxy group. (Chemical Entities of Biological Interest Ontology, CHEBI_44915)
Link: https://dgidb.org/results?searchType=drug&searchTerms=PROPOFOL
